Organism: Homo sapiens
Source: Probes & Drugs

Targets (9):
- AMPC: biochemical pActivity 4.85
- NFKB1 (nuclear factor kappa B subunit 1): biochemical pActivity 4.6
- NFKB2 (nuclear factor kappa B subunit 2): biochemical pActivity 4.6
- NPC1 (NPC intracellular cholesterol transporter 1): biochemical pActivity 6.25
- PHKA2 (phosphorylase kinase regulatory subunit alpha 2): biochemical pActivity 4.8
- PKM (pyruvate kinase M1/2): biochemical pActivity 4.9
- RAB9A (RAB9A, member RAS oncogene family): biochemical pActivity 6.2
- RELA (RELA proto-oncogene, NF-kB subunit): biochemical pActivity 4.6
- SMN1 (survival of motor neuron 1, telomeric): biochemical pActivity 4.9

Compound: PD233367
